# Olfr287

Organism: Mus musculus
Source: miEAA, miRTarBase mature

microRNAs (3):
- mmu-miR-712-5p
- mmu-miR-128-3p
- mmu-miR-205-5p
